Organism: Danio rerio
Source: ZFIN single-gene phenotypes, by affected structure or process
Aspect: zebrafish anatomy

Genes whose perturbation gives this phenotype (1):
- gdf5 (growth differentiation factor 5): (shortened) gdf5<uu3703/uu3703> (AB) ZDB-PUB-210710-11; (increased width) gdf5<uu3703/uu3703> (AB) ZDB-PUB-210710-11

Phenotype: dorsal fin proximal radial
Rod-like internal median skeletal support bones of the dorsal fin, which articulate with the distal radials.
Identifier: ZFA:0000947
Synonyms: dorsal fin proximal radials
Parent terms: is a dorsal fin radial; part of dorsal fin pterygiophore
